thiamine metabolic process
Canis lupus familiaris, Gene Ontology annotations

The chemical reactions and pathways involving thiamine (vitamin B1), a water soluble vitamin present in fresh vegetables and meats, especially liver.

Identifier: GO:0006772
Synonyms: thiamin metabolic process; thiamin metabolism; thiamine metabolism; vitamin B1 metabolic process; vitamin B1 metabolism
Parent terms: is a primary alcohol metabolic process; is a thiamine-containing compound metabolic process
Aspect: biological process
Evidence codes: IEA electronic annotation

Genes annotated directly (3):
- ACP3 (acid phosphatase 3): involved in, IEA
- THTPA (thiamine triphosphatase): involved in, IEA
- TPK1 (thiamin pyrophosphokinase 1): involved in, IEA
